Gene set: Dilatation of ureter
Species: Homo sapiens
Database: Enrichr library DisGeNET
Set type: genes associated with a disease
Resource: https://www.disgenet.org

Genes (29):
- ACTB (actin beta)
- ACTG1 (actin gamma 1)
- ACTG2 (actin gamma 2, smooth muscle)
- AGTR2 (angiotensin II receptor type 2)
- BCOR (BCL6 corepressor)
- CHRM3 (cholinergic receptor muscarinic 3)
- EPHA4 (EPH receptor A4)
- EPHA7 (EPH receptor A7)
- FLNA (filamin A)
- FOXC1 (forkhead box C1)
- FOXF1 (forkhead box F1)
- GLI3 (GLI family zinc finger 3)
- GPC3 (glypican 3)
- GPC4 (glypican 4)
- HPSE2 (heparanase 2 (inactive))
- LMOD1 (leiomodin 1)
- MKKS (MKKS centrosomal shuttling protein)
- MYH11 (myosin heavy chain 11)
- MYLK (myosin light chain kinase)
- NAA10 (N-alpha-acetyltransferase 10, NatA catalytic subunit)
- PLD1 (phospholipase D1)
- RAB23 (RAB23, member RAS oncogene family)
- RNU4ATAC (RNA, U4atac small nuclear)
- SETBP1 (SET binding protein 1)
- SIX1 (SIX homeobox 1)
- SOX17 (SRY-box transcription factor 17)
- TBX18 (T-box transcription factor 18)
- TP63 (tumor protein p63)
- WFS1 (wolframin ER transmembrane glycoprotein)
